# microtubule nucleation by microtubule organizing center

Organism: Arabidopsis thaliana
Source: Gene Ontology annotations
Aspect: biological process
Evidence codes: IDA direct assay

The 'de novo' formation of a microtubule, mediated by the microtubule organizing center.

Genes annotated directly (2):
- GIP1: acts upstream of or within, IDA PMID:22404201
- GIP2 (mitotic-spindle organizing 1B-like protein (DUF3743)): acts upstream of or within, IDA PMID:22404201

Identifier: GO:0051418
Synonyms: microtubule nucleation by microtubule organising centre; microtubule nucleation by MTOC; microtubule organizing center-mediated microtubule nucleation; MTOC-mediated microtubule nucleation
Parent terms: is a microtubule nucleation
Child terms with annotated genes: microtubule nucleation by interphase microtubule organizing center (2)
